Organism: Mus musculus
Source: miEAA, GO Annotations indirect mature

microRNAs (3):
- mmu-miR-124-3p
- mmu-miR-1264-3p
- mmu-miR-181a-5p

microRNA set: negative regulation of sebum secreting cell proliferation (GO:1904003)
